# Exfoliation Syndrome

Organism: Homo sapiens
Source: Harmonizome dataset HuGE Navigator Gene-Phenotype Associations
Set type: phenotype
Association: gene-phenotype associations by automated GWAS curation
Measurement: genetic association by text-mining

OMIM mapping confirmed by DO. [SN]. (Human Disease Ontology, DOID_13641)

Genes (33):
- CBS (cystathionine beta-synthase)
- MTR (5-methyltetrahydrofolate-homocysteine methyltransferase)
- MMP9 (matrix metallopeptidase 9)
- MFAP2 (microfibril associated protein 2)
- LTBP2 (latent transforming growth factor beta binding protein 2)
- GSTM1 (glutathione S-transferase mu 1)
- APOE (apolipoprotein E)
- MTRR (5-methyltetrahydrofolate-homocysteine methyltransferase reductase)
- MMP1 (matrix metallopeptidase 1)
- CNTNAP2 (contactin associated protein 2)
- MT-TL2 (mitochondrially encoded tRNA leucine 2 (CUN))
- ELN (elastin)
- FBN1 (fibrillin 1)
- TLR4 (toll like receptor 4)
- TGFB1 (transforming growth factor beta 1)
- GSTT1 (glutathione S-transferase theta 1)
- MMP3 (matrix metallopeptidase 3)
- CDKN2B-AS1 (CDKN2B and CDKN2A antisense cis and trans regulatory RNA 1)
- MTHFD1 (methylenetetrahydrofolate dehydrogenase, cyclohydrolase and formyltetrahydrofolate synthetase 1)
- GSTP1 (glutathione S-transferase pi 1)
- MYOC (myocilin)
- MT-TT (mitochondrially encoded tRNA threonine)
- SIX6 (SIX homeobox 6)
- SOD2 (superoxide dismutase 2)
- ACE (angiotensin I converting enzyme)
- MTHFR (methylenetetrahydrofolate reductase)
- TGM2 (transglutaminase 2)
- LOXL1 (lysyl oxidase like 1)
- TNF (tumor necrosis factor)
- MMP2 (matrix metallopeptidase 2)
- SIX1 (SIX homeobox 1)
- CHRNA4 (cholinergic receptor nicotinic alpha 4 subunit)
- CLU (clusterin)
